Organism: Homo sapiens
Source: Enrichr library Rummagene kinases
Set type: gene sets mined from supplementary tables of open-access papers
Resource: https://rummagene.com/

Genes (332):
EPRS1 PLEC DDX21 DDX3X RPS19 NCBP1 DNAJC10 AHNAK PRDX2 PCBD1 FLNA KRT9 RPS5 YBX3 GSTP1 RPS8 SYNCRIP FLG2 H1-5 LGALS3BP SERPINB5 PABPC3 MUC16 CEP78 TTK
HSPD1 HNRNPU NCBP2L RPL24 SDHA PARP4 HNRNPL TEP1 RPS15A KRT10 RPS9 RPL6 PFKP PDXK SRSF1 MRPS35 HNRNPA1L2 RPLP1 IQGAP1 RPL5 RPLP2 TSLIG3A RTRAF HSP90AB1 BLMH
RPL7A HNRNPK KRT16 SMARCC2 PPP2CA IGF2BP2 ANXA1 KRT75 MYO1C SMARCA4 RPS17 TAF15 NUCLEOLIN HSPA4 HSP90B2P TRA2B CCT8 UBAP2L EIF4A3 ANXA2 FN1 ARHGEF2 DDX6 PARP1 TIAL1
RPLP0 RPL8 SNRPE AGO3 PSMA7 RPL19 PAIP2 LARP1 SNRPB RPL13A HNRNPF KRT76 ACTBL2 SEC24C STRAP RPS15 NOP16 SSBP1 SNRPD2 RPL35A TOP1 CAPRIN1 USP9X TUBB1 AGO2
HSPA9 STRBP MRPS22 EIF2S3B KIAA1217 G3BP2 EEF1A2 RPS6 TCP1 RPS24 RPL14 FXR1 YBX1 PLS3 RPS27 RPLP0P6 C3 CAVIN2 PABPC4 RPL4 GRWD1 TUT4 PRKCE HNRNPCL1 TIA1
EPPK1 LUC7L3 MCCC2 DSP HNRNPH1 SNRNP70 MVP LAMA3 HNRNPA0 TTN TUBB RPL11 EIF2S3 TFG PPIA G3BP1 PABPC1 NCBP2 QDPR CCT2 PRRC2C SEC23A PTPN6 ASPH PCDH7
HNRNPC HNRNPCL4 PKM RPL18 RPL27 SRP14 RPL3 CCT5 XRCC6 FXR2 PRKCH UPF1 DDX1 RPL22 AGO1 TRA2A SNRPD1 EWSR1 LAMB3 MATR3 CAD SDHB RPL23A RPS14 RPL17
RPL36 RPS16 TUBB4B EIF3A DHX30 ATXN2 RBMS1 TRMT1L H1-2 MOV10 HSPA8 PRDX3 DDX17 YWHAG HNRNPM DAP3 ATP5F1B NPM1 PURB HSP90AA1 KRT2 SKP1 UGGT1 FAM120A RUVBL2
SEC16A HSPA1L LYAR NUFIP2 HNRNPCL2 IGF2BP3 RPL30 RPS3 VWA8 HNRNPA1 DNAH7 ATP1A2 LGALS1 KRT6C RPL37A SUPV3L1 RPS13 AHCY ILF3 RPS3A SNRPD3 HNRNPUL2 TARDBP HNRNPUL1 RTCB
TNRC6B RPL15 TUBA4A RPL23 ATP5F1C TRIM29 KRT6B CAVIN1 ELAVL1 EIF2S2 HSPA5 HNRNPA1L3 H1-10 HNRNPAB SNRPF DSG1 NSUN2 DPF2 RPS2 KRT13 SRSF7 RPL10L SRSF3 RPS4X RPS23
YWHAZ MRPL4 COQ8B HNRNPH3 RPL12 EEF1A1P5 YAE1 PURA BAG2 SNRPC ALYREF CIRBP ZC3HAV1 SNRPG SNRPA PUF60 HNRNPD HNRNPR RPL9 TXN CKAP4 DDX5 AP2B1 RRBP1 HSP90AA4P
HSP90B1 STAU1 SNRPGP15 KRT5 DAZAP1 TFAM HNRNPDL PDIA6 ATP5F1A ACTB ACTN1 KRT71 RPL13 PRDX1 XRCC5 DHX9 CDKN1A SFPQ KRT1 RPS18 HSPG2 ILF2 RPL31 RPL37AP8 MRPS10
GBE1 EIF3I EEF1A1 HSPB1 DNAJA3 CLTC HNRNPA3 BAG4 HNRNPA2B1 RPS10 FUS HSP90AB3P RPL38 RPS25 DHX36 IGF2BP1 TUBA1C EIF2S1 SRPK1 PABPN1 RPS7 KRT14 LAMC2 PTBP1 LSM12
SLC25A5 KRT6A RPL10A MYO1A C1QBP ANXA2P2 MRPS28

Gene set: PMC4891818-srep27114-s5.xls-PRKCH-symbol PRKCH
Study: PMC4891818
